Organism: Sus scrofa
Source: Gene Ontology annotations
Aspect: molecular function
Evidence codes: IBA biological aspect of ancestor; IEA electronic annotation

Genes annotated directly (6):
- F1SUY7: enables, IBA
- ITPR1: enables, IEA; IBA
- ITPR2: enables, IEA
- ITPR3: enables, IEA; IBA
- PLCL2 (phospholipase C like 2): enables, IEA
- TRPC7 (transient receptor potential cation channel subfamily C member 7): enables, IBA

Genes annotated directly: enables, IBA; IEA (5):
- TRPC1 (transient receptor potential cation channel subfamily C member 1)
- TRPC3 (transient receptor potential cation channel subfamily C member 3)
- TRPC4 (transient receptor potential cation channel subfamily C member 4)
- TRPC5 (transient receptor potential cation channel subfamily C member 5)
- TRPC6 (transient receptor potential cation channel subfamily C member 6)

GO term: inositol 1,4,5 trisphosphate binding
Binding to inositol 1,4,5 trisphosphate.
Identifier: GO:0070679
Synonyms: InsP3 binding; IP3 binding
Parent terms: is a anion binding; is a alcohol binding
